# PD224332

Organism: Homo sapiens
Source: Probes & Drugs

Targets (9):
- CCNH (cyclin H): biochemical pActivity 6.93
- CDK9 (cyclin dependent kinase 9): biochemical pActivity 6.64
- CCNA2 (cyclin A2): biochemical pActivity 6.58
- CDK13 (cyclin dependent kinase 13): biochemical pActivity 6.69
- CDK7 (cyclin dependent kinase 7): biochemical pActivity 6.93
- CCNK (cyclin K): biochemical pActivity 6.69
- CCNT1 (cyclin T1): biochemical pActivity 6.64
- CDK2 (cyclin dependent kinase 2): biochemical pActivity 6.58
- CDK12 (cyclin dependent kinase 12): covalent; biochemical pActivity 6.88
